Transcription factor: PHOX2A (paired like homeobox 2A)
Species: Homo sapiens
Database: ChEA3 tissue library, colon
Content: genes co-expressed with the factor in samples of this tissue

Co-expressed genes (300):
DEFA9P, FTLP19, RP11-140I16.2, RP11-960H2.1, DEFB123, RP11-552J9.9, OR4P1P, OR10B1P, MICOS10P2, SRIP3, RP11-451O13.1, AC009541.1, OR4N5, RP1-102G20.4, OR2T33, RP11-145A3.4, PRELID3BP5, OR4K15, IGHV1OR15-6, RP11-1110J8.1, AC013467.1, OR56A4, AC136352.2, AC068538.2, CSNK1A1P3,
AC012354.8, C1QBPP1, RP13-13A3.1, BOLA3P2, OR4A21P, CIR1P1, CTD-2557P19.4, TUBB8P10, RP11-90D4.4, SEC11B, MAN1A2P1, RP11-780M14.1, RP11-744H18.1, AC144838.3, IGKV1D-22, FSCB, DAP3P1, TUBAP1, RP11-583F24.5, RP11-294C11.8, CYP2T3P, RPS20P21, ATP1B3P1, FHP1, SNRPGP10,
WBP1LP1, KHDC1P1, SFTPC, MIOXP1, RP11-101E19.8, DASS-161H22.6, AC092646.1, CTD-2528L19.3, TRBV11-3, OR7E125P, CH17-60O17.4, GABRG1, ZNF859P, AC018880.1, AL161905.1, RP11-347H15.5, CCT4P2, RPL12P6, RP11-231I13.2, AC092638.1, DUX4, TPT1P1, RP11-374M1.10, NPM1P17, HNRNPA1P1,
RP11-27M5.1, HSPE1P2, OR6K1P, AC019185.2, RP11-554D14.4, TRBV11-1, RP11-248J23.7, RP4-796I17.5, ZNF603P, AK4P6, RP11-262D11.2, CTC-493P15.2, IGLV11-55, RP4-725G10.3, CH17-128G5.1, CTC-523E23.10, LONRF2P2, ABCG4, CH17-262O2.1, RPL17P43, FKBP4P6, RP11-351I21.6, FTLP8, OPN4, RP11-211N8.6,
VDAC1P2, RP11-486O13.5, OR2AT1P, RP11-521A24.1, GGT2P, NHLRC1, RP11-588L15.1, HSPE1P8, RPL31P58, RP11-56M3.1, NHP2P2, TAS2R5, TRDV1, RP4-801G22.2, AC016734.2, TMEFF2, RP11-293A21.2, SCGB3A1, CLPS, ZNF729, ZNF214, AC007908.1, TPM3P2, SPO11, COX5BP6,
FMO6P, CIAO2AP2, RP11-201K10.3, MEP1AP4, NEK2P4, RP11-266L9.4, RP11-104C4.6, WFDC6, IGHV1-68, RP1-144F13.4, IPMKP1, KRTAP13-2, NPAP1P4, RP11-548K12.1, BMPR1AP1, GGTLC2, AC105052.1, MTCO1P46, KLKP1, GGT4P, CLK2P1, VTI1BP1, OR7E59P, AC007790.4, CTD-2315A10.2,
RPS15AP24, RSL24D1P9, SERBP1P6, AC007389.2, AADACL3, RP11-384B12.2, CNGB3, PABPN1L, RP11-812E19.9, FNDC9, DAP3P2, RP11-54F2.1, IL13, KRT18P2, PIH1D2, OR7E55P, CMTM5, FTLP15, ADH5P4, IGHVII-26-2, RPL7P29, ST13P10, ZAR1, KRT18P45, SUB1P1,
HDGFP1, PPIAP13, RBPJP6, HNRNPA1P13, RP11-257K9.8, HNRNPA1P37, CTD-2290C23.2, CSNK1A1L, CCKAR, KRT2, ZNF613, AL138479.3, RPS3AP4, IGSF11, RP11-325P15.2, PIERCE2, UBQLN3, HMGCLL1, RP11-312J18.5, ANKRD35, FO538757.2, RPL19P21, RP11-309P22.1, AP000705.8, RP11-19G24.1,
LYZL1, TIMCCP1, RP11-570P14.1, AC087163.2, SFTPA1, BGLAP, ATP5PBP6, IGKV2D-23, PRDX3P4, CEBPE, SPANXB1, RPL10L, C3orf49, WDR88, RPS2P55, PSMC1P9, RP11-112N19.2, RP11-637O19.3, SERPINH1P1, OR7E12P, TCEAL7, VTI1BP2, RP11-436H11.1, HNRNPCP8, RP11-553E24.1,
ADH5P3, BORCS7-ASMT, CARM1LP, KRT35, KRT16P6, AC022210.2, RP11-20O24.4, RP11-410C4.1, RPS24P17, RPS26P47, PCOTH, RPS6P25, RP11-360O19.5, AC021876.4, FNDC8, AC008694.2, RP11-554D14.2, ZSCAN9, ADAD2, TERF1P3, RP11-557C9.1, ANAPC1P1, RPS15AP11, AP000295.9, IGHV3-76,
RP11-468E2.6, SEPTIN4, SDCBPP1, KRT18P54, NPAS1, RP11-1109M24.14, HNRNPA1P50, OVCH1, DRC5, DNAJC8P1, RPL23AP59, RPL21P42, RP11-324J13.1, RPS3AP22, GRIP1, HSPE1P7, NAA11, RP11-170L3.7, TXNP5, INSC, ST13P5, ERMARD, MAG, KRT18P8, PRPF38AP1,
HMGN2P7, POM121L1P, HNRNPA1P51, RP11-574M7.2, RPL7P10, RP11-6K23.1, RPL10P3, PARD6A, G6PC2, EPHX3, ZNF287, IGLVI-56, AC009948.7, RP11-448G4.2, AC090505.5, RPS12P26, AK4P1, CTAGE11P, HNRNPA1P28, C10orf90, RP11-1180F24.1, GPRASP2, CRYBB3, DRD4, RP3-375P9.2
